Organism: Rattus norvegicus
Source: Rat Genome Database disease ontology annotations
Evidence codes: ISO sequence orthology

Genes annotated directly (1):
- Nup155 (nucleoporin 155): ISO from OMIM; ISO from ClinVar PMID:25741868

Disease: familial atrial fibrillation 15
A familial atrial fibrillation that has material basis in homozygous mutation in the NUP155 gene on chromosome 5p13.2.
Identifier: DOID:0061383
Synonyms: ATFB15; atrial fibrillation 15; NUP155-related condition
Parent terms: is a familial atrial fibrillation; is a autosomal dominant disease
